nucleosomal DNA binding (GO:0031492)
Caenorhabditis elegans, WormEnrichr library Coexpression Predicted GO Molecular Function 2018

Set type: genes predicted for the term from their co-expression with genes already linked to it

Genes (42):
par-2 pisy-1 str-149 C55A1.1 str-101 asp-19 dpy-30 his-4 str-178 snr-5 arx-7 rnp-2 his-48 R09D1.13 lsm-7 rpb-7 ubc-19 str-88 str-102 tipn-1 gpr-1 rpb-6 lsm-1 snr-3 psf-2
cyn-11 str-221 C07H6.2 abt-6 str-217 rpb-11 str-240 str-136 rpb-10 ubc-12 str-250 brc-1 cyn-10 rpb-12 ZK1053.7 lsm-8 elof-1
